Organism: Caenorhabditis elegans
Source: WormEnrichr library GO Biological Process AutoRIF
Set type: genes linked to the term through PubMed papers that mention both

Genes (9):
- dyf-11 (TRAF3-interacting protein 1)
- dyf-19 (Fas-binding factor 1 C-terminal domain-containing protein)
- sas-1 (C2 domain-containing protein)
- fbf-1 (Fem-3 mRNA-binding factor 1)
- daf-19 (RFX-like transcription factor daf-19)
- xbx-1 (Cytoplasmic dynein 2 light intermediate chain 1)
- che-3 (Cytoplasmic dynein 2 heavy chain 1)
- dli-1 (Dynein light intermediate chain)
- zyg-1 (putative serine/threonine-protein kinase zyg-1)

Set: regulation of cilium assembly (GO:1902017)
